GO term: interleukin-12 beta subunit binding
Species: Mus musculus
Database: Gene Ontology annotations
Description: Binding to the beta subunit of interleukin-12.
Identifier: GO:0042163
Synonyms: CLMFp40 binding; IL-12B binding; IL-12p40 binding; NKSFp40 binding
Parent terms: is a interleukin-12 binding
Aspect: molecular function
Evidence codes: IEA electronic annotation; IPI physical interaction; ISO sequence orthology

Genes annotated directly (1):
- Il12a (interleukin 12a): enables, IPI with Il12b (has input Il12b) PMID:15220916; IEA; ISO
